TSHZ2 (teashirt zinc finger homeobox 2)
Homo sapiens, ChEA3 tissue library, liver

Content: genes co-expressed with the factor in samples of this tissue

Co-expressed genes (300):
INSR, PURA, FBXO15, SERPING1, NFIB, SORBS2, NFIA, ANKRD12, CFH, SORBS1, A1CF, ZC3H13, HOMER2, ITGA1, CAMK1D, F5, ATP2B2, LRRC2, RP11-568K15.1, TSHZ1, CGNL1, ZBTB20, APOC4-APOC2, MPV17L, MPHOSPH8,
MASP2, ARID4A, C2, CYP2C18, CPN2, GPR155, PROX1, BAAT, XYLB, NFASC, SYT17, DNAJC22, PCCA, ZNF37A, FGGY, HSD3B7, RMDN1, WWP1, KNG1, NR5A2, ZNF33A, MYOM1, ANKHD1, LONP2, PRELP,
ABCC9, RALGAPA2, SLC30A10, ST6GAL1, NOS1AP, RBM17P4, IL32, ABCA6, CYP46A1, ABCB4, ACSM2B, SCLY, NFIC, ZHX1, TMEM33, SYNPO2, ZNF280D, OLFM2, CYP3A5, AR, CCDC125, TMEM176A, BLNK, ITIH2, NR1H4,
FAM133CP, ANKH, C4A, PFN1P2, RP11-737O24.3, PRG4, LIN7A, NFX1, HRG, ACSM2A, SLC47A1P1, ELK4, FAM20A, PIK3AP1, FGFR2, KCND3, PLA2G4C, INHBB, ATXN2, SETBP1, CP, FRY, SEPHS2, TFR2, SLC41A2,
GC, FOSL1P1, C1S, AC017035.2, MTCO1P39, F7, HSD17B4, LDLRAD4, KCNJ6, WDR72, ITIH3, MCCC2, PIK3C2G, TTC39C, ERICH5, MAP3K13, FAM169BP, AZGP1, FCRL5, MTND1P14, C8B, ARG1, RP11-533K9.3, SRD5A1, APOL6,
GGCX, KIAA1671, SPATA6L, RPS15AP10, MIA3, TIPE1, ONECUT2, SGK2, PHYKPL, FAM78B, MASP1, BRD10, C4B, CYP8B1, SLC27A2, SPARCL1, USF3, CCDC3, ABCB11, CD209, C9, LARGE1, SLC7A9, SLC22A25, ACTR3C,
MSR1, PPP1R12B, MYH14, GMNC, MS4A7, ZFHX4, CFHR1, NBPF20, SERBP1P6, FAM47E, ANKRD26, L3MBTL4, KANK1, PNKD, ITSN1, INHBC, SDSL, ADAM32, CREBL2, SHTN1, BHMT2, C1R, ADGRF5, MBNL2, CPN1,
LDHAL6EP, SEC62, NDUFA9P1, SALL1, CYP7B1, NGEF, NCOA2, PPARA, MTSS1, AC079753.4, SLC23A2, PTPN3, AKAP9, DEPDC5, CD302, MT-ND3, F9, HLA-DPA1, CD163L1, SLC17A4, IRF6, CCT4P2, APCS, MYO1B, CHN2,
CIDEB, C3, PPARGC1A, ZBTB7A, PAH, C4BPB, CLMN, TMCO6, EFCAB12, ATP6V1G1P4, ARL17A, SLC35C1, GPLD1, TBX15, SERINC5, PNPO, ACACB, MT-ND1, HNF4A, GPIHBP1, MTDH, F2, SYNPO, LEPR, HAL,
SIK2, EIF2S2P2, CCDC91, MOCOS, SERPINC1, AL354822.1, SOX5, ACKR2, EFHC1, SLC38A3, SCCPDH, ALDH1A1, DTX1, CUX2, SERPINA6, SCAPER, INHBE, CYP4V2, ACOX1, MARCHF1, CLN5, ZCCHC2, MOCS1, IGF1, IQGAP2,
CD14, ABHD14B, KLF17P1, RP11-400G3.3, INTU, MGLL, CWF19L2, BSN, SERPINA10, NAV3, P2RX7, STOX2, SOWAHC, SERPIND1, GFOD2, SPRYD4, ALPK1, RPS15AP6, HLA-DOA, PPIG, RP11-163E9.1, PDE3B, VTN, LEAP2, RP11-316K19.3,
ATF5, FHL5, RAB11FIP1P1, PDC, MYH11, CPT1A, HLA-DRA, ACOT12, HEYL, BTNL9, ATRN, CPB2, NAIP, GPR4, APOC1, FAM120C, C1RL, GJB1, PLPP1, ZNF281, CHST15, SPATA46, FPR3, ZDHHC23, CCL16
